# catenin complex (GO:0016342)

Organism: Caenorhabditis elegans
Source: WormEnrichr library GO Cellular Component AutoRIF Predicted zscore
Set type: genes predicted for the term from their co-expression with genes already linked to it

Genes (200):
coh-1, frm-7, cdh-1, jac-1, cbp-1, F54C8.6, smp-1, ced-11, pha-4, chd-3, jmjd-3.1, C02B10.3, atg-2, F26F12.3, myrf-2, K09F5.6, sup-26, madd-2, hlh-30, ZK287.1, syd-1, ldb-1, dlg-1, C05A9.2, kpc-1,
egl-19, rig-1, hst-3.2, gpb-1, vab-3, gogo-1, rsf-1, unc-83, scd-1, magi-1, gei-4, spc-1, igcm-3, Y39G10AR.11, cdh-3, agr-1, unc-53, ajm-1, faxc-1, Y64G10A.7, nsy-1, clec-78, C06B8.7, C35E7.4, ptrn-1,
syg-1, T28D6.4, ptp-1, egl-44, lit-1, aex-3, sma-9, R04E5.8, ceh-6, unc-44, atgp-1, hlb-1, C52B9.8, let-526, Y67D8C.9, daf-3, daf-19, mig-10, tag-278, ncx-3, zfh-2, slo-1, lron-11, gid-2, crb-1,
cfi-1, sup-12, ephx-1, dgn-1, asd-2, set-19, F43B10.1, chts-1, unc-73, unc-33, F10G8.8, rga-9, dpy-22, ttyh-1, klc-2, aat-3, F14B4.1, ebax-1, tln-1, zag-1, F46H5.4, tol-1, unc-70, plx-2, ttx-1,
lrch-1, ddr-1, din-1, fmi-1, bed-2, rho-1, frm-2, hmr-1, F11D5.1, lin-17, ftt-2, lin-59, egl-27, apa-2, sdn-1, Y43F8C.3, mec-8, syg-2, Y75B8A.6, C16H3.3, rpm-1, afd-1, bug-1, set-16, F52G3.1,
sax-3, B0198.3, jph-1, fmil-1, zoo-1, unc-6, dpy-27, miz-1, syd-2, osg-1, gei-8, zfp-1, dys-1, kal-1, C33D9.5, ten-1, vab-15, hbl-1, dsh-1, pqn-41, dip-2, attf-4, W06H8.6, lgl-1, cdh-9,
F07C6.4, egl-30, alg-1, dep-1, grdn-1, toca-1, K01A2.3, F53B3.5, arrd-4, eri-12, ceh-20, F33G12.6, cam-1, nab-1, R03H10.2, W03G11.4, tsp-17, nhr-25, ptp-3, shn-1, C11E4.6, ztf-6, mig-15, syd-9, C17H11.6,
apl-1, chd-7, mab-20, ncam-1, mig-38, cst-1, frm-5.1, dpy-21, pes-4, dex-1, hpk-1, gap-2, ddr-2, nlr-1, fln-2, unc-5, F57A8.1, sup-37, F47G4.4, unc-51, F25F8.1, F57G12.1, bam-2, toe-4, egl-46
